# purine nucleoside catabolic process

Organism: Candida albicans SC5314
Source: Gene Ontology annotations
Aspect: biological process
Evidence codes: IBA biological aspect of ancestor

The chemical reactions and pathways resulting in the breakdown of purine nucleoside, one of a family of organic molecules consisting of a purine base covalently bonded to a sugar ribose (a ribonucleoside) or deoxyribose (a deoxyribonucleoside).

Genes annotated directly (1):
- CAALFM_C207430CA (trifunctional uridine nucleosidase/nicotinamide riboside hydrolase/nicotinic acid riboside hydrolase): involved in, IBA

Further genes annotated to more specific terms (1):
- PNP1 (purine-nucleoside phosphorylase)

Identifier: GO:0006152
Synonyms: purine nucleoside breakdown; purine nucleoside catabolism; purine nucleoside degradation
Parent terms: is a nucleoside catabolic process; is a purine nucleoside metabolic process; is a purine-containing compound catabolic process
Child terms with annotated genes: purine deoxyribonucleoside catabolic process (1); purine ribonucleoside catabolic process (1)
